regulation of meiotic cell cycle process involved in oocyte maturation (GO:1903538)
Homo sapiens, miEAA, GO Annotations indirect mature

microRNAs (3):
hsa-miR-615-3p, hsa-miR-106b-5p, hsa-miR-1-3p
